abnormal tumor necrosis factor secretion
Mus musculus, Mouse Genome Informatics, Mammalian Phenotype annotations of single-gene genotypes

anomaly in the production or release of a serum glycoprotein produced by activated macrophages and NK cells and involved in initiating local inflammatory responses, particularly by its action on the endothelium of local blood vessels; its actions result in increased vascular permeability and induction of expression of adhesion molecules on the endothelium

Identifier: MP:0008556
Synonyms: abnormal cachectin secretion; abnormal TNF secretion; abnormal TNFA secretion; abnormal tumor necrosis factor alpha secretion; abnormal tumour necrosis factor alpha secretion; abnormal tumour necrosis factor secretion
Parent terms: is a abnormal cytokine secretion
Child terms with annotated genes: increased tumor necrosis factor secretion (118); decreased tumor necrosis factor secretion (120)

Genes whose perturbation gives this phenotype (9):
- Map3k8 (mitogen-activated protein kinase kinase kinase 8): Map3k8<M1Btlr>/Map3k8<+>
- Nfkbib (nuclear factor of kappa light polypeptide gene enhancer in B cells inhibitor, beta): Nfkbib<tm1.2Rsch>/Nfkbib<tm1.2Rsch> PMID:20975042
- Clec4n (C-type lectin domain family 4, member n): Clec4n<tm1.2Mgne>/Clec4n<tm1.2Mgne> PMID:24343653
- Ier3 (immediate early response 3): Ier3<tm1Mxw>/Ier3<tm1Mxw> PMID:19923449
- Lbp (lipopolysaccharide binding protein): Lbp<tm1Buru>/Lbp<tm1Buru> PMID:16493079
- Tarm1 (T cell-interacting, activating receptor on myeloid cells 1): Tarm1<tm1Yiw>/Tarm1<tm1Yiw> PMID:33397982
- Unc93b1 (unc-93 homolog B1, TLR signaling regulator): Unc93b1<3d>/Unc93b1<3d> PMID:16415873
- Birc3 (baculoviral IAP repeat-containing 3): Birc3<tm1Rgk>/Birc3<tm1Rgk> PMID:16382159
- Nfkbiz (nuclear factor of kappa light polypeptide gene enhancer in B cells inhibitor, zeta): Nfkbiz<tm1Aki>/Nfkbiz<tm1Aki> PMID:15241416

Further genes annotated to more specific terms (216):
Gfi1 Clec4e Treml1 Cul5 Tank Pigr Cd36 Abhd16a Pik3cg Cblb Stk17b Nfatc2 Pbk Adora2b Cd19 Clec12a Timp3 Nlrc3 Tmem106a Aire Peli1 Pi4ka Syk Socs2 Arrb2
Lgals3 Slc15a4 Tnfaip8l2 Gimap5 Tax1bp1 Clic4 B3gnt6 Nod1 Map4k1 Arhgap17 Stim1 Tlr6 Marchf1 B2m Tnfrsf10b Tlr3 Azi2 Gstt2 Rabgef1 Nod2 Cnpy3 Pla2g4a Ptpn2 Bpifa1 Dusp1
Timd2 Sgms1 Ptgs2 Prf1 N4bp1 Myo1g Adora3 Ccar2 Pla2g2d Fcmr Gpr65 Mir146 Klhl22 Retnlb Spp1 Aim2 Tnip1 Ffar2 Cd69 Il25 Tnfrsf14 Tlr9 Tnfsf14 Nfkb2 Dpp3
Stx11 C1qtnf4 Nme2 Ticam2 Coro1a Nckap1l Slc37a2 Ccdc88b Fads1 Tirap Cd44 Ripk2 Mir378b Apoe Tlr4 Mertk Cxcl5 Fastk Ifi204 Muc2 Pycard Tollip Prdx5 Tlr1 Card9
Klrc1 Usp13 Il19 Tnf Mir425 Inpp5d Il1r1 Myd88 Apba3 Ccr6 Sh3yl1 Plcg2 Ifnb1 Cd1d1 Gstcd Irak3 Trim8 Hsf1 Pilrb1 Nucb2 Tlr7 Mir155 Ticam1 Tril Cd200r1
B3gnt2 Trpv1 Adrb2 Dusp4 Sash3 Gnai2 Lta Prkce Gpr34 Tlr2 Il1b Nfkb1 Pde4b Gpr108 Mavs Slc5a2 Hcfc2 Trim27 Nlrp1a Ifnar1 Sstr4 Wdr41 Rnf20 Timd4 Dusp10
Cd274 Ebf1 Tbk1 Grn Rhbdd1 Zc3h12a Fcer1g Fyn Ddx46 Fam76b Sit1 Pomc Ncoa3 Sh3bp2 Uaca Ifngr1 Lgals3bp Vav1 Siglec1 Rhbdf2 Ccr2 Mmp7 Nox4 Fos Rnf122
Dhx58 Irf5 Traf6 Nfil3 Ccr1 Selenok Ly96 Cd14 Ccr4 Mmp28 Serpinb1a Cd300a Lpar2 Lgmn Trafd1 Ash1l Il18 Irak4 Stk38 Rasgrf2 Cr2 Smcr8 Ido2 Clec4d Sod1
Sod3 Mgat5 Mapkapk2 Il17b 1700016L21Rik Ido1 Itgax Usp20 Dmd Rc3h2 H2-Ab1 Ifit2 Ikbkg Elane Hif1a Irak2
